Organism: Homo sapiens
Source: miEAA, miRBase Seed family mature

microRNAs (1):
- hsa-miR-450a-5p

microRNA set: UUUGCGA
